PMC7253212 F5
Homo sapiens, Enrichr library PFOCR Pathways 2023

Study: PMC7253212
Set type: genes read from a pathway figure of a published paper
Resource: https://pfocr.wikipathways.org/

Genes (48):
PLTP, UGT2B7, IL1RN, SLC22A5, ACADVL, CYP3A16, CYP3A41A, CYP3A5, PDK2, PPARA, MAP2K4, HADHA, CYP3A41B, FABP1, CES1, UGT2B35, HNF1B, CYP2B6, SLC27A2, PPARG, LIPA, UGT2B10, CD36, MYC, ABCB11,
SLC27A1, HNF1A, IGF1, PPARGC1A, SLC25A17, UGT2B34, SLC51B, PLA2G4F, SREBF1, ABCG2, CPT1A, G6PC1, CYP2B10, ABCC2, CES1D, LIPC, CYP3A44, ACADL, ACADM, GPX2, UGT2B36, ABCC4, CYP3A11
